mitochondrial calcium ion homeostasis
Macaca mulatta, Gene Ontology annotations

Any process involved in the maintenance of an internal steady state of calcium ions within the cytoplasm of a cell or between mitochondria and their surroundings.

Identifier: GO:0051560
Synonyms: calcium ion homeostasis in mitochondria; calcium ion homeostasis in mitochondrion; mitochondrial calcium ion concentration regulation; regulation of calcium ion concentration in mitochondria; regulation of calcium ion concentration in mitochondrion; regulation of mitochondrial calcium ion concentration
Parent terms: is a intracellular calcium ion homeostasis
Child terms with annotated genes: positive regulation of mitochondrial calcium ion concentration (7); negative regulation of mitochondrial calcium ion concentration (3)
Aspect: biological process
Evidence codes: IBA biological aspect of ancestor; IEA electronic annotation

Genes annotated directly (4):
- MICU1 (mitochondrial calcium uptake 1): involved in, IEA; IBA
- ANXA6 (annexin A6): involved in, IBA
- MICU3 (mitochondrial calcium uptake family member 3): involved in, IBA
- MCU (mitochondrial calcium uniporter): involved in, IEA; IBA

Genes annotated directly: involved in, IEA (5):
LETM1, SLC8A3, MAIP1, SLC8B1, AFG3L2

Genes annotated directly: involved in, IBA; IEA (5):
- C19H19orf12 (chromosome 19 C19orf12 homolog)
- MCUB (mitochondrial calcium uniporter dominant negative subunit beta)
- MICU2 (mitochondrial calcium uptake 2)
- PDZD8 (PDZ domain containing 8)
- SMDT1 (single-pass membrane protein with aspartate rich tail 1)

Further genes annotated to more specific terms (6):
MCUR1 SLC25A23 FATE1 RAP1GDS1 TGM2 ATP2A1
